Organism: Xenopus laevis
Source: Gene Ontology annotations
Aspect: biological process
Evidence codes: IEA electronic annotation; ISS sequence or structural similarity

Genes annotated directly (4):
- map3k7.S (mitogen-activated protein kinase kinase kinase 7 S homeolog): acts upstream of or within, IEA
- map3k7.L (mitogen-activated protein kinase kinase kinase 7 L homeolog): acts upstream of or within, IEA
- zfp36l2.L (ZFP36 ring finger protein-like 2 L homeolog): acts upstream of or within, ISS
- zfp36l2.S (ZFP36 ring finger protein-like 2 S homeolog): acts upstream of or within, ISS

Further genes annotated to more specific terms (8):
nlk.2.S, ltbp1.S, foxh1.2.L, smad2.L, acvr1.L, acvr1.S, ltbp1.L, foxh1.L

GO term: cellular response to transforming growth factor beta stimulus
Any process that results in a change in state or activity of a cell (in terms of movement, secretion, enzyme production, gene expression, etc.) as a result of a transforming growth factor beta stimulus.
Identifier: GO:0071560
Synonyms: cellular response to TGF-beta stimulus; cellular response to TGFbeta stimulus
Parent terms: is a cellular response to growth factor stimulus; is a response to transforming growth factor beta
Child terms with annotated genes: transforming growth factor beta receptor signaling pathway (8)
